histone H3 acetyltransferase activity
Schizosaccharomyces pombe, Gene Ontology annotations

Catalysis of the reaction: acetyl-CoA + histone H3 = CoA + acetyl-histone H3.

Identifier: GO:0010484
Synonyms: H3 histone acetylase activity; H3 histone acetyltransferase activity
Parent terms: is a histone acetyltransferase activity
Child terms with annotated genes: histone H3K56 acetyltransferase activity (1); histone H3K14 acetyltransferase activity (2); histone H3K9 acetyltransferase activity (1); histone H3K18 acetyltransferase activity (1); histone H3K4 acetyltransferase activity (1)
Aspect: molecular function
Evidence codes: IBA biological aspect of ancestor; IDA direct assay; IEA electronic annotation

Genes annotated directly (2):
- rtt109 (histone lysine acetyltransferase Rtt109): enables, IEA
- gcn5 (SAGA complex histone acetyltransferase catalytic subunit Gcn5): enables, IDA PMID:14988732; IBA

Further genes annotated to more specific terms (2):
mst1, mst2
